Compounds and their targets, Probes & Drugs
Organism: Homo sapiens

PD170618: LOX (biochemical pActivity 6.4); LOXL2 (covalent; biochemical pActivity 8.3; cellular pActivity 8.3)
PD137311: LOX (cellular pActivity 4.03); LOXL2 (covalent; biochemical pActivity 6.57; cellular pActivity 6.87)
PD137258: LOX (cellular pActivity 4.08); LOXL2 (covalent; biochemical pActivity 6.85; cellular pActivity 6.94)
PD135089: LOX (cellular pActivity 4.52); LOXL2 (covalent; biochemical pActivity 6.82; cellular pActivity 6.89)
PD135085: LOX (cellular pActivity 4.64); LOXL2 (covalent; biochemical pActivity 7.21; cellular pActivity 7.34)
PD135079: LOX (cellular pActivity 4.66); LOXL2 (covalent; biochemical pActivity 7.06; cellular pActivity 7.08)
PD137546: LOX (cellular pActivity 4.8); LOXL2 (covalent; biochemical pActivity 6.52; cellular pActivity 6.8)
PD135087: LOX (cellular pActivity 4.8); LOXL2 (covalent; biochemical pActivity 7.1; cellular pActivity 7.24)
PD137536: LOX (cellular pActivity 4.96); LOXL2 (covalent; biochemical pActivity 7.0; cellular pActivity 7.24)
PD135094: LOX (cellular pActivity 4.96); LOXL2 (covalent; biochemical pActivity 7.21; cellular pActivity 7.3)
PD137324: LOX (cellular pActivity 5.14); LOXL2 (covalent; biochemical pActivity 6.54; cellular pActivity 6.67)
PD137313: LOX (cellular pActivity 5.51); LOXL2 (covalent; biochemical pActivity 6.89; cellular pActivity 7.07)
PD137538: LOX (cellular pActivity 5.51); LOXL2 (covalent; biochemical pActivity 6.96; cellular pActivity 7.08)
PD137310: LOX (cellular pActivity 5.54); LOXL2 (covalent; biochemical pActivity 6.96; cellular pActivity 7.03)
PD137260: LOX (cellular pActivity 5.62); LOXL2 (covalent; biochemical pActivity 6.8; cellular pActivity 7.04)
PD137317: LOX (cellular pActivity 5.75); LOXL2 (covalent; biochemical pActivity 6.89; cellular pActivity 7.1)
PD169064: LOX (covalent; biochemical pActivity 4.33); LOXL2 (covalent; biochemical pActivity 6.19; cellular pActivity 6.19); LOXL3 (cellular pActivity 5.03)
PD169051: LOX (covalent; biochemical pActivity 5.95); LOXL2 (covalent; biochemical pActivity 6.63; cellular pActivity 6.63); LOXL3 (cellular pActivity 5.42)
CARDANOL: LOX1.1 (biochemical pActivity 4.0)
Cardol triene: LOX1.1 (biochemical pActivity 4.22)
PD020194: LOX1.1 (biochemical pActivity 4.65)
PD218557: LOXL2 (cellular pActivity 5.09)
PD218787: LOXL2 (cellular pActivity 5.91)
[4-(1,3-Thiazol-2-yl)phenyl]methanamine: LOXL2 (cellular pActivity 6.04)
PD170553: LOXL2 (covalent; biochemical pActivity 4.17; cellular pActivity 4.17)
PD170548: LOXL2 (covalent; biochemical pActivity 5.22; cellular pActivity 5.22); LOX (biochemical pActivity 4.58); ALOX15 (biochemical pActivity 4.59)
PD170608: LOXL2 (covalent; biochemical pActivity 5.5; cellular pActivity 5.5); LOX (biochemical pActivity 4.7)
PD170551: LOXL2 (covalent; biochemical pActivity 5.66; cellular pActivity 5.67)
PD137534: LOXL2 (covalent; biochemical pActivity 5.74; cellular pActivity 5.91); LOX (cellular pActivity 4.47)
PD137319: LOXL2 (covalent; biochemical pActivity 5.82; cellular pActivity 6.06); LOX (cellular pActivity 5.08)
PD137540: LOXL2 (covalent; biochemical pActivity 5.85; cellular pActivity 5.92); LOX (cellular pActivity 4.27)
PD137542: LOXL2 (covalent; biochemical pActivity 5.85; cellular pActivity 5.92); LOX (cellular pActivity 4.8)
PD170560: LOXL2 (covalent; biochemical pActivity 5.8; cellular pActivity 5.8)
PD170563: LOXL2 (covalent; biochemical pActivity 5.98; cellular pActivity 5.98)
PD137544: LOXL2 (covalent; biochemical pActivity 6.07; cellular pActivity 6.29); LINJ_30_0650 (biochemical pActivity 4.46); LOX (cellular pActivity 5.06)
PD170572: LOXL2 (covalent; biochemical pActivity 6.08; cellular pActivity 6.08)
PD137308: LOXL2 (covalent; biochemical pActivity 6.12; cellular pActivity 6.35); LOX (cellular pActivity 5.26)
PD170552: LOXL2 (covalent; biochemical pActivity 6.17; cellular pActivity 6.17)
PD137321: LOXL2 (covalent; biochemical pActivity 6.19; cellular pActivity 6.47); LOX (cellular pActivity 5.46)
PD170584: LOXL2 (covalent; biochemical pActivity 6.1; cellular pActivity 6.1); LOX (biochemical pActivity 5.5)
